Organism: Rattus norvegicus
Source: Rat Genome Database Pathway Ontology annotations
Evidence codes: ISO sequence orthology

Genes annotated directly: ISO from SMPDB (30):
- Adra1a (adrenoceptor alpha 1A)
- Atp1a1 (ATPase Na+/K+ transporting subunit alpha 1)
- Atp1a2 (ATPase Na+/K+ transporting subunit alpha 2)
- Atp1a3 (ATPase Na+/K+ transporting subunit alpha 3)
- Atp1a4 (ATPase Na+/K+ transporting subunit alpha 4)
- Atp1b1 (ATPase Na+/K+ transporting subunit beta 1)
- Atp1b2 (ATPase Na+/K+ transporting subunit beta 2)
- Atp1b3 (ATPase Na+/K+ transporting subunit beta 3)
- Atp1b4 (ATPase Na+/K+ transporting family member beta 4)
- Cacna1a (calcium voltage-gated channel subunit alpha1 A)
- Cacna2d2 (calcium voltage-gated channel auxiliary subunit alpha2delta 2)
- Cacnb1 (calcium voltage-gated channel auxiliary subunit beta 1)
- Chrna4 (cholinergic receptor nicotinic alpha 4 subunit)
- Chrnb2 (cholinergic receptor nicotinic beta 2 subunit)
- Drd1 (dopamine receptor D1)
- Fxyd2 (FXYD domain-containing ion transport regulator 2)
- Grin1 (glutamate ionotropic receptor NMDA type subunit 1)
- Grin2a (glutamate ionotropic receptor NMDA type subunit 2A)
- Grin3a (glutamate ionotropic receptor NMDA type subunit 3A)
- Htr1a (5-hydroxytryptamine receptor 1A)
- Kcnd2 (potassium voltage-gated channel subfamily D member 2)
- Kcnip2 (potassium voltage-gated channel interacting protein 2)
- Oprm1 (opioid receptor, mu 1)
- Pcsk2 (proprotein convertase subtilisin/kexin type 2)
- Pomc (proopiomelanocortin)
- Scn10a (sodium voltage-gated channel alpha subunit 10)
- Scn1b (sodium voltage-gated channel beta subunit 1)
- Slc6a2 (solute carrier family 6 member 2)
- Slc6a3 (solute carrier family 6 member 3)
- Slc6a4 (solute carrier family 6 member 4)

Pathway: chloroprocaine pharmacodynamics pathway
The pathway of chloroprocaine-target interaction and of the biochemical or physiological responses to drug. Genetic variations can cause differences in the response of the organism to the drug.
Identifier: PW:0002484
Parent terms: is a chloroprocaine drug pathway
